Relations of Homo sapiens NRDE2 in curated interaction databases, through Pathway Commons

NRDE2 interacts with ARFIP2 (IntAct/BioGRID) [PMID 32296183]; ATG16L1 (BioGRID) [PMID 30196744]; ATP6AP2 (BioGRID) [PMID 35271311]; BCR (BioGRID) [PMID 36736316]; CCDC183 (IntAct/BioGRID) [PMID 32296183]; EED (BioGRID) [PMID 24457600]; ESR1 (IntAct/BioGRID) [PMID 31527615]; ESR2 (BioGRID) [PMID 29509190]; HAUS8 (IntAct/BioGRID) [PMID 32296183]; ITGB3BP (IntAct/BioGRID) [PMID 32296183]; LHX3 (IntAct/BioGRID) [PMID 32296183]; MED29 (IntAct/BioGRID) [PMID 32296183]; MESD (IntAct/BioGRID) [PMID 32296183]; PLEKHA4 (BioGRID) [PMID 31091453]; RAF1 (BioGRID) [PMID 36244648]; RCOR3 (IntAct/BioGRID) [PMID 32296183]; RNPS1 (IntAct/BioGRID) [PMID 17353931]; RPS10 (BioGRID) [PMID 26344197]; SPG21 (IntAct/BioGRID) [PMID 32296183]; STAU1 (BioGRID) [PMID 36232890]; UBR5 (BioGRID) [PMID 31365120]; UQCC2 (IntAct/BioGRID) [PMID 32296183]; VIRMA (BioGRID) [PMID 29507755]; VPS28 (IntAct/BioGRID) [PMID 32296183]; VPS50 (IntAct) [PMID 26496610].
NRDE2 interacts with ZNF32 (BioGRID) [PMID 35271311]; ZRANB1 (BioGRID) [PMID 35944360].